# Bhlhe41 (basic helix-loop-helix family, member e41) (part 1 of 2)

Organism: Mus musculus
Source: TFLink, small- and large-scale evidence

Targets (4304):
Morf4l2, Ube4b, Lamtor1, Gtf2e2, Bpi, Cacfd1, Rnmt, Rdh5, Stk38, Sdcbp, Bloc1s3, Pds5b, Relb, Vcpkmt, Hira, Epha8, Arglu1, Snx14, Cxcr5, Pdpr, Sp4, Ppp1cb, Cul9, Utp25, Uap1,
Asph, Ppp6c, Trmt2a, Cdyl2, Dhrs3, Afg1l, Mtdh, Ddhd1, Hsf1, Kctd9, Commd8, Spaca6, Azi2, Dll1, Styxl1, Wdr1, Mrpl48, Tmem167, Bop1, Ubald1, Oxa1l, Pacsin2, Prkag2, Cox7a2, Emc10,
Hmgb3, Adpgk, Retreg3, Eprs1, Mrgbp, Ebna1bp2, Spout1, Ddx50, Dnmt3b, Btbd9, Renbp, Elapor2, Ncbp2, Otud1, Hps4, Mef2a, Rbm43, Zzz3, Rabep2, Spag4, S100a6, Cdyl, Xrcc4, Tbc1d5, Zc3h7a,
Naf1, Bmp7, Ing1, Crybg1, Fbxl6, Smad2, Mettl21a, Hdgfl2, Magt1, Tmem67, Rad1, Galr3, Nptn, Tmem9b, Numb, Bltp1, Mknk1, Atxn7l2, Enoph1, Ppp2cb, Mtss1, Usp48, Epb41l4b, D930048N14Rik, Prdm11,
Fas, Noc3l, Rnf138, Aff4, Lmna, Sptlc2, Ckap5, Mier3, Ptbp2, Lcorl, Ssr1, Spast, Kcnq5, Mepce, Gm9903, Cntrob, Fabp3, Cdk20, Rwdd3, Cdk9, Pus3, Npdc1, Nvl, Kansl1, Abtb1,
Ralgps2, Wdr41, Slc25a26, Cyb5rl, Acyp1, Jmjd6, Amacr, Rcc2, Ddb1, Rasl2-9, Hectd1, Inpp5e, Tor1aip1, Pcnx3, Prkcsh, Gna12, Synrg, Ak2, P2ry2, Matcap1, Aatf, Pitpnb, Parp2, Rcor1, Polrmt,
Eif5a, Ptp4a1, BC024978, Tmem42, Zfp329, Pom121, Kif11, Irak1bp1, Tex15, Entpd7, Slc35a5, Adck2, Fadd, 4931422A03Rik, Klf9, Rreb1, Zmynd12, Zmym3, Dennd2c, Wrnip1, Atxn3, Cyhr1, Mia2, Lsm1, Pip4p1,
Cep95, Dolk, Apaf1, Mbtps1, Smarcd2, Nup50, Cnbd2, Ro60, 2310061I04Rik, Stk10, Vps4a, Chchd3, Hs6st1, Grap, Calcoco1, Lsm14b, Gm2237, Lhfpl7, Rab8b, Tulp4, Nop10, Trim26, Pts, Epb41l5, Me2,
Alg6, Phf13, Rbpj, Tmem222, Gtpbp6, Lamp1, Rpl27, Lsm3, Map4k4, Abhd10, Fbxo45, Scap, Chkb, Fbxo46, N4bp3, Ccdc88c, Elovl7, Wiz, Smarca4, Ccdc85c, Prkag1, Ddx25, Gamt, Vps72, Mapda,
Zfyve26, Pank2, Rps12, Gnl1, Ube2q2, Dbil5, Syce2, Hsf4, Ap1g2, Rpe, Slc61a1, Zfp788, Gsk3b, Acsl1, Dhps, Elf2, Arsa, Nek3, Mtus2, Ankrd42, Bcor, Chd8, Zbtb6, Tmem120b, Taf10,
Jmjd4, Fbxo6, Cdc5l, Gps2, Pip5k1b, Got1, Rnf187, Gan, Lpgat1, Ass1, Kiz, Gpam, Egr1, Pex1, Rad51c, Sema4c, Mttp, Alg11, Ropn1l, Clba1, Nek9, Fam193a, Atxn7l1, Fubp1, Emc1,
Arap2, Ppm1l, Skil, Sanbr, Yjefn3, Pelo, Ank, Dock9, Cnnm4, Kifap3, Pdcd2, Cct2, Vps37a, Tceal8, Crebrf, Rps23, Atf1, Fzr1, Ahcyl2, Nipal4, Mapkapk3, Nfatc3, Sdad1, Primpol, Akap1,
Uhrf2, Rbbp7, Eaf2, Eef2k, Mettl25, Akap7, Nr2c2ap, Plod3, Rfk, Mthfr, Socs5, Rapgef3, Zfp90, Trmu, Ddx39a, Zbtb9, Tyro3, Psen2, Gpr3, Dohh, Tcta, Yars1, Fbxl12, Rhobtb3, Wdr25,
Tex10, Usp24, Lzts1, Atl1, Nt5dc3, Ikzf3, Cenpv, Sbk1, Apex1, Znhit1, Elovl3, Dync1h1, Gpr180, Ppp4r3a, Orc2, Pik3r2, Birc3, Btrc, Amdhd2, Rabgef1, Zfp251, Nsd3, Prelid1, Gid4, Zfp106,
Ugcg, E2f5, Pbx4, Camsap1, Ccdc134, E030030I06Rik, Cdca2, Tsfm, Cox15, Itga4, Rogdi, Eea1, Ndufv1, Zbtb7c, Drosha, Lancl1, Cct7, Tsn, Calm2, Arfgap3, Tor1aip2, Aida, Ube2s, Ciapin1, Nup58,
Ablim1, Erlin2, Utp6, Pias4, Sec16a, Hyls1, Ago4, Pals2, Gramd1b, Septin7, Atp5po, Pip4k2c, Immp2l, Aldh3a2, Wsb1, Bahcc1, Tmem214, Selplg, Psmg1, Uqcc5, Arhgap39, Rnf40, Arl5b, Flot1, Dip2b,
Ube2w, Rmc1, Mios, Kremen1, Cdk5rap3, Rps19, Spata2, Gas7, Mars2, Ldlrap1, Snx5, Fam76b, C1d, Slc50a1, Rnasel, Naa35, Aebp2, Bcl2, N4bp2l2, Sugct, Tiparp, Msh3, Rps21, Safb2, Rpia,
Tti2, Kctd6, Abcb10, Eps15, Zswim9, Nmrk1, Mob1b, Psmb2, Tpi1, Ppp1r14b, Timm13, Prpf6, Kdm5c, Cdh15, Zbtb46, Rnasek, Ythdf1, Anapc5, Mllt3, Mapk6, BC049762, Gen1, Nrbf2, Calr, Tank,
Doc2a, Kri1, Prpf38b, Stard7, Gla, Tmem167b, Cited2, Carm1, Donson, Ptk2, Brpf1, Ncs1, Tnfaip3, Phc2, Khdrbs1, Bloc1s1, Ppif, Rab43, Stard9, Por, Aamp, Agk, Wipf2, Eif2a, Spred1,
Rgs9bp, Faah, Zmynd11, Morc2a, Trim28, Lrch1, Gm3625, Thoc1, Ppp2r1a, Park7, Tfb2m, Mrps24, Btbd19, Atpsckmt, Gemin5, Pdxp, Abhd14a, Smim14, Kbtbd11, Plekha2, Nmral1, Msh6, Cnot6l, Adck5, Ccnt1,
Zfp746, Pbld2, Babam2, D8Ertd738e, 4933406P04Rik, Fnip1, Slc33a2, Rfx7, Trappc10, Matr3, Rnf7, Lima1, Arhgap35, Slc16a1, Actg1, Rnft2, Vma21, Triap1, Ctdp1, Nfkbiz, Pced1a, Bmal1, Fbxo31, Ccny, Faap100,
Zc3h10, Bcap29, Setd6, Unc13d, Hexa, Gphn, Entpd5, Eif1, Cdon, Dsn1, Xylt2, Sec11a, Scaf11, Anks3, Carf, Ccdc28b, Tent4a, Arrdc1, Cep57, Fxr1, Zfp276, Prpsap1, Pcbd2, Golga1, Git2,
Ssbp3, Sugt1, Ndufv3, Itpr2, Calm1, Fau, Arfgap2, Irf5, Tmbim6, Ptprn2, Creg1, Atg4c, Vdac2, Abca17, Zfp777, Nfkbid, Inpp4a, Adat3, Ubl5, Pkn1, Adsl, Dusp3, Pcx, Pafah2, Mlec,
Tpcn1, Mapk12, Abtb2, Lat, Zfp62, Aloxe3, Tmem50b, Gm43720, Cpm, Fank1, Otulinl, Phf21b, Nat10, Ncoa4, Vgll4, Ssna1, Slc19a2, Maskbp3, Tex264, Zfpm1, Yipf5, Vps16, Ndufv2, Dpf2, Sec24a,
Sun2, Gbf1, Vps8, Ccdc6, Cmc1, Elovl4, Ube2b, Nemp2, Cpeb3, Malt1, Dhcr24, Gm20518, Ptpn4, Chd7, Prxl2a, Ttc39b, Nsun4, Uri1, Phf20l1, Bcas3, Pias2, Chordc1, Nfkb2, Ppp1r18, Ift88,
Zc3h15, Brix1, Zbtb1, Phc3, Cdan1, Hps5, Atp6v1h, Scamp4, Jmy, Comtd1, Slc16a3, Egln2, Ezr, Gdf9, Dym, Reep2, Usp12, Ube2m, Apip, Rbm15b, Sf1, Crbn, Man1a2, Zfand2b, Pum2,
Rab5a, Trip13, Trappc5, Fcf1, Tmem201, Snap47, Slc44a1, Lmtk3, Akirin1, Rnf4, Ccdc116, Lin54, Zfp277, Ulk2, Taf15, Eif4a3, Ubtd2, Tspan5, Map4k1, Gsr, Kdm4c, Dnaja2, Pfkl, Ubac1, Slc20a1,
Eef1d, Wapl, Sik1, Foxk2, Oser1, Spcs3, Atm, Eif2ak1, Slc12a9, Ints13, Ndor1, Pcif1, Rffl, Tm2d3, Sh3bp1, Gna11, Mllt10, Foxo3, Dhx15, Stim1, Tmem135, Abhd4, Clic4, Mknk2, Agtpbp1,
Hdlbp, Errfi1, Fbxo10, Apoo, Ezh1, Ogg1, Slc35b4, Taok3, Dnajb5, Noazfp, Hells, Larp1b, Bcl2l12, Ttc32, Mrpl30, Map1lc3b, Agfg1, Gm10719, Napepld, Mycbp, Slc1a5, Dcakd, Tfdp2, Cetn3, 2610021A01Rik,
Riox2, Dgkz, Macrod1, Atp7b, St8sia4, Ccnyl1, Pou2f2, Ctsd, Ywhaq, Phax, Mecr, Grpel1, Dck, Neurl3, Usp28, Cnn2, Mapk8ip3, Zfp518a, Cdc42se2, Herpud1, Ubxn6, Slc25a39, Btg2, Tada2a, 2010109A12Rik,
Chmp7, Nup37, Sart1, Dgat1, Spsb3, Kiaa0100, Scarb2, Ptbp1, Hhex, Rragb, Calu, Tsga10, Serpine2, Pgap2, Islr2, Cyb5r4, Fbxo34, Coq8b, Poln, Selenok, Klhl25, Lsm10, Slc25a28, Hspa4l, Tm7sf3,
Cul4a, Isca2, Lnpk, Plekhb2, Cd47, Pigw, Syt14, Mphosph10, Cyrib, Abcc5, Lactb, Clec4a3, Faf1, Dhx16, Osbp2, Osbpl8, Scml4, Carmil1, Etfa, Pam16, Ric1, Slc30a1, Vezt, Dlx4, Rab3gap2,
Anapc11, Tab3, Lig1, Crcp, Ctps1, Ctcf, Pkn2, Gpr176, Zbtb7b, Ccnt2, Sirt3, Yy1, Rnf166, Hp1bp3, Ugdh, Fnbp4, Rsl24d1, Map4, Cdk5rap2, Mpv17l, Pde8a, Npat, Helq, Rps28, Sptbn1,
Phf7, Ankrd27, Srm, Rnf149, Ecpas, Fdx2, Cfap58, Gtpbp1, Atad3a, Dph6, Senp3, Nsun2, Izumo4, Zbtb44, Rbak, Crybg2, Hdgf, Saraf, Atp5mc3, Hs1bp3, Exosc7, Ppfia1, Il1r2, Kif16b, Laptm4b,
Cdk5r1, Mif4gd, Itprid2, Csnk1g2, Fam53b, Alkbh5, Agpat5, Klhdc3, Faap20, Cchcr1, Txndc11, Ttc34, Gnaz, C730034F03Rik, Spdye4b, Il10rb, Mtrex, Fbxo5, Ube2d2a, Pura, Hps3, Nit2, Denr, Ints5, Cxxc1,
Mrto4, Nsmce1, Anapc2, Gsx2, Lpcat4, Rab10, Nuak1, Diaph1, Plrg1, Cinp, Sned1, Arf5, Ttc1, Ing2, Secisbp2, Poglut1, Aprt, Dync1li1, Cnih3, Mdc1, Osbpl2, Zfp664, Mob1a, Cacna1h, Tlcd1,
Srsf10, Hnrnph2, Niban3, Mipol1, Akirin2, Adarb1, Iars2, Cebpb, Bfsp2, Slc26a2, Kdm2b, St13, Cog8, Chmp1b2, Gnb2, Rsad1, Crem, Mrpl45, Mdn1, Map2k4, Ap1ar, Pcgf5, Sik2, Atp6v0b, Mdm2,
Btbd7, Nol12, B3galnt2, Lmbrd1, Map7, Mast4, Fcrl1, Ddit3, Ly96, Hoxc13, Exoc2, Lrrc42, Rmnd1, Gtf2a1, Ca9, Flcn, Cnst, Ten1, Wnk1, Txndc5, Trmt1l, Hpf1, Marchf9, Sclt1, Dyrk3,
Gde1, Socs1, Uimc1, Cep57l1, H3-3a, Map2k7, Psat1, Sorl1, Sack1f, Gas2, Dvl1, Mrps33, Nckipsd, St3gal3, Usp35, Gtf3c2, Macir, Gtf2h5, Laptm4a, Mettl23, Erlin1, Prrg2, Rab21, Prkcd, Iqcb1,
Fgfrl1, Rnf121, Arrdc3, Ankrd37, Slc25a40, Ppp1r12c, Utp14b, Slc22a23, Klf3, Sfmbt1, Neurl2, Neu1, Retreg1, Tbc1d1, Cdk19, Usp37, Cnksr3, Rab32, Exosc3, Nup214, Tmem107, Zkscan6, Map4k2, Scand1, Mex3d,
Eif4g1, Atl3, Rab36, Cse1l, Rbks, Usp6nl, Tmem127, Setx, Ikbip, Asb7, Ppcs, C2cd5, Hdac4, Cry1, Frmd6, Cst3, Zfp94, Rif1, Glcci1, Akap17b, Pawr, Zfp148, Baz1b, Kat6a, Chek1,
Klc4, Ccng2, Clptm1l, Acsl3, Surf4, Ilk, Fam43a, Patz1, Taf9, Bax, Zfp667, Galnt1, Taf5, Creb3l2, Xpo6, Hook3, Pole3, Arsb, Rybp, Drc3, Myb, Ccni, Icam2, Cacna1e, Rdh10,
Gigyf2, Kbtbd3, Sumo2, Micu2, Atp5f1c, Rnf227, Gpalpp1, Dnai2, Gm27021, Ppp3cb, Hspa8, Pdss1, Catspere2, Ccnf, Rab34, H2ac25, Marchf2, Clcn7, Dynll2, Psmd5, Crtc2, Brd3, Kdm1a, Dnajb11, Ndufab1,
Hbs1l, Clcn6, Ankhd1, Stat6, 1810010H24Rik, Atg12, Dazap2, Dnajc3, Ptpdc1, Dnajc13, Wrn, Blk, N4bp2, Cnp, Sirt1, Vkorc1, Psmd14, Polr3e, Garin5a, Chchd7, Jade3, Pak1ip1, Icam1, Klhl8, Hsd17b12,
Sertad1, Icmt, Slc25a46, Ppp1r12a, Bri3, Spryd4, Nt5c, Pgd, Eif4h, Tbrg4, Raly, Sde2, Gga2, Rasgrp2, Cyth1, Preb, Acot7, Cops7a, Gmds, Nop56, Epg5, Foxn3, Reep5, Atl2, Gna13,
Tut1, Wbp2, Galnt11, Fam76a, Supt16, Gm29609, Orc6, Cand1, Stau1, Mcfd2, Ythdf3, Atp1b1, Slc7a1, Wdr4, Urb2, Icam5, Elovl6, Ado, Lrrc8c, Erh, Mettl13, Sft2d2, Gm37240, Mtch2, Itgav,
Srrt, Sdk1, Dnhd1, Pus7, Pcyt2, Rps11, Uba6, Cep68, Casz1, Dhrs1, Zcchc2, Plgrkt, Tmem203, Tcf25, Zfp318, Bscl2, Med21, Erp29, Ddx56, Slc35a4, Srsf1, Usp15, Capza2, Wfs1, Tob1,
Cdkl1, Rab39a, Gnl3, Mnt, Slc14a1, Acbd5, Rpl3, Slc38a2, Slc25a29, Usp20, Scamp3, Ppan, Acaca, Tedc2, Jarid2, Rapgef6, Pogz, Itgb1bp1, Wdr5, Mrps18b, Spring1, Ube2r2, Dhx37, Hif1a, Cdca4,
Ankrd9, Dcph1, Prrc2c, Lpcat3, Reep3, Ktn1, Dcaf13, Zfp688, Pbld1, Ociad1, Htra2, Aph1c, Dhx9, Tcn2, Garre1, Sufu, Thop1, Arhgap23, Tmem33, Jun, Rrn3, Txnl4b, Vhl, Edrf1, Pard3,
Ndufa7, Rb1, Ficd, Mrps18c, Cbx5, Ogfod2, Gfer, Cep83, Strn3, Rad50, Cdk4, Gkap1, Ctsc, Parp11, Hnrnph3, Mogs, Fntb, Mtrf1l, Nars2, Lemd3, Atg4b, Ppp2r3d, Pdcd11, Scpep1, Vps26c,
Atxn7l3, Gps1, Tbl1xr1, Kcnc1, Snrnp48, Rbbp8, Cfl2, Polr3g, Rab14, Hnrnpd, Abcf1, Mxi1, Tm9sf2, Mtfmt, Txn1, Tbca, Rpl22, Ppm1h, Cbs, Cep295, Asap1, Rfx5, Ndufa6, Mrpl52, Pnrc1,
Thap4, Dnmt3a, Ccdc107, Samd4, Pik3r3, Jmjd1c, Igsf9, Zbtb21, Ercc2, Srsf3, Nr6a1, Mrpl35, Nop53, Zkscan8, Plcxd2, Slc39a9, Slc39a1, Mrpl43, Hook1, Nip7, Chsy1, Mtrr, Syne3, Agbl3, Canx,
Usp10, Gpr137c, Rhebl1, Klf13, Tnk2, Igf2r, Slamf7, Marf1, Pou3f2, Mxd3, Rasgrp3, Dedd2, Tdrd3, Wwp2, Gbp9, Rlf, Cnpy2, Mprip, Ubn2, Mrpl40, Snx12, Trappc6a, Rrp1b, Lfng, Igkj4,
G3bp1, Utp20, Tpst1, Gmpr2, Fgfbp3, Arl16, Kpna1, Slc25a42, Slc12a7, Xrn2, Lyrm7, Klhl20, Hat1, Zfp646, Ssrp1, Prdx1, Kctd21, Rpp38, Mms22l, Tex14, Zdhhc12, Rbbp6, Plcg2, Etv3, Map3k10,
Aspscr1, Mib2, Dnajc14, Fus, Dynll1, Myh9, Chmp1a, Cul4b, Hsdl1, Zswim6, Prpf3, Dtx1, Slc25a3, Ppp2r5e, Ccne2, Shmt2, Swap70, Ctsa, Uqcc4, Arhgap45, Vamp4, Vma12, Thnsl1, Coro2a, Cspp1,
Usp4, Wdr45b, Plcg1, Map4k5, Zfp740, Fen1, Irf2bp2, Irf6, Myo9a, Ctbp1, Ak6, Itpk1, Etfbkmt, Ninl, Pon2, Tmem259, Pcgf6, Sipa1l1, Afg3l2, Uxs1, Rbm34, Dhrs13, Smad5, Tsc1, Asah1,
Myl6b, Tmem106c, Wdhd1, Tmpo, Eid1, Iqch, Fbl, Spmip7, Ddx18, Man1a, Ccdc59, Nat9, Ncbp1, Gm42791, Tcam1, Dnajc5, Tacc1, Eif3e, Iscu, Sack1g, Nbr1, Afg3l1, Herc1, Dhrs11, Topbp1,
Gnpat, Twnk, Hmbox1, Sgsm2, Ralgapa2, Vps36, Blm, Nsf, Gne, Tram2, Dnajc25, Tmem123, Glmn, Onecut1, Dusp2, Mus81, Vamp3, Pla2g12a, Tufm, Pknox1, Fnbp1, Exosc8, Xndc1, Tcea1, Lamtor4,
Gbp4, Uvrag, S100pbp, Ubap2l, Tmcc3, Ddhd2, Dusp12, Abhd16a, Kat5, Tsr3, Dus3l, Efhd2, Hpgds, Paxip1, Stag2, Lipt1, Abca2, Tdp2, Pyurf, Birc6, Esco1, Ifi47, Krit1, Atp11b, Gramd4,
Gpr155, Nrf1, Polg, Nup107, Immt, Slc6a6, Bptf, Wdr38, Rnf115, Etv1, Nup155, Usf3, Nr3c2, Saxo2, Cln5, Tatdn2, Shcbp1l, Rps29, Ddx20, Atoh1, Pold2, Hbp1, Fam171a1, Bzw2, Zfp110,
Scly, Galc, Slc22a5, Foxo6, Ccdc191, Cadm4, Ss18, Dus2, Fam174a, Prr12, Cdca7l, Ap3s1, Kazald1, Dhdds, Rpl7, Rmnd5a, Cep63, Arsg, Uspl1, Lpar2, Egfl7, Rpl19, Spns2, Emc8, Cisd2,
Tada2b, Tollip, Nkx1-1, Selenow, Mplkip, Litaf, Hnrnph1, Abcc10, Ly9, Rabif, Fam216a, Eif2s1, Ywhah, Rab22a, Vps9d1, Hspd1, Fiz1, B930094E09Rik, Cenpp, Polr2h, Cox20, Myl12a, Smim19, Coq10b, Dgkg,
Mettl25b, Mphosph9, Esf1, Fbxo33, Pin1, Cdkn2a, Cuta, Kpna4, L3hypdh, Dtymk, Ubl4a, E2f1, Blvra, Fsip1, Cpsf6, Glul, Naa50, Ran, Pabpc4, Rnf38, Unc50, Zfp706, Rev3l, Pou2f1, Nfx1,
Shb, Dpy19l3, Cyp20a1, Tgs1, Alyref, Hspbap1, Dnaja1, Nagk, Txnip, Rcan3, Ddias, Dtl, Fam221b, Ccnl1, Gdpd5, Nup210, Srsf4, Tnks2, Lyrm4, Hnrnpul2, Cyren, Mrpl14, Shisa7, Shprh, Usp2,
Wipf1, Tapbp, Nfrkb, Timm8b, Ranbp2, Pdrg1, Dpp7, Drc10, Fhip1b, Cfap20, Echs1, Zbtb45, Arpc2, Dpysl2, Pfkfb3, Abcb1b, Gnpnat1, Psmd7, Mmachc, Pum1, Brox, Tent5d, Mpc2, Prpf40b, Evi5l,
Ehmt1, Tecpr1, Camk2d, Ypel5, Crip2, Ube2j1, Akip1, Sema4b, Siah1b, Psma1, Ttc21b, Vps33b, Txnl1, Nubp2, Csrp1, Hgs, Ube2v1, Ighm, Tbl2, Mrps7, Clip1, Cdv3, Rbm38, Zfp367, Bmpr1a,
Itpr3, Nmnat3, Rabgap1, Rab31, Sec24d, Hacd2, Ppp1r8, Plag1, Tgfbr2, Tas1r1, Phf1, Esrra, Ubxn11, Frmd8, Tzmp1, Eme2, Zdhhc23, Capn15, Wdfy2, Pitpnm2, Ywhaz, Dctd, Jade1, Coa8, Ipo4,
Vapb, Cct8, Fam8a1, Txndc16, Wee1, Ddrgk1, Shmt1, Armc9, Kifc3, Ilrun, Irf8, Nsun3, Btbd1, Cmtr2, Pebp1, Plk2, Tigd2, Foxk1, Zfp384, Dcaf8, Dctn4, Efcab9, Ndufaf5, Antxr2, Kbtbd7,
Hmgxb3, Kbtbd2, Ntrk1, Lrba, Huwe1, Glrx5, Kmt2d, Wtap, Fam161a, Arhgap33, Hibch, Rwdd1, Filip1l, Atp23, Rnf113a1, Ythdc1, Rccd1, Piezo1, Ahcyl1, Dvl2, Zfp12, Aagab, Gemin4, Baz2b, Sez6l2,
Ttc28, Gnpda1, Ralgapb, Zfp800, Snd1, Zfp516, Hnrnpdl, Gas2l3, Enpp1, Anp32e, Spryd7, Fmr1, Mtmr3, Zfp942, Plekha3, Ppp1r3e, Crat, Slc49a4, Nol4l, B4gat1, Trp53i13, Stk25, Josd1, B4galnt1, Chst10,
Tpm2, Tcof1, Pex26, Slc7a6os, Tut4, Rnpepl1, Slc2a3, Ccdc18, Bacc1, Foxo4, Myo7a, Pfn2, Rasd2, Slc30a4, Acvr2a, Ash1l, Trim17, Mob3a, Gemin7, Baiap2, Cyth2, Emc6, Exoc5, Mix23, Rnf170,
Nbeal1, Slc12a2, Marcksl1, Drd1, Rab8a, Dnm2, Apbb3, Slc35a1, Gk5, Gsk3a, Uqcc6, Slc52a2, Gapdh, Slc36a1, Rufy1, Eif4e2, Drc4, Dhx32, Selenoh, Snx3, Tbpl1, Ppara, Lpin1, Agap3, Exoc1,
Prkab2, Patl1, Trmt6, Lypla1, Gtf2ird1, Slc5a6, Bag5, Ube3a, Gskip, Xrcc5, Rnf145, Rnf146, Ube2e1, Gm43552, Atg10, A930004D18Rik, Lsm14a, Zmiz2, Dap, Armc2, Abhd17c, Cast, Usp9x, Fastkd3, Samd1,
Sema6c, Rnaseh2a, Zbtb24, Gdpgp1, Dek, Ift25, Gnas, Pfkm, Zscan25, Gmfb, Nln, Ylpm1, Naaa, Junb, Rsbn1, Galt, Pip4k2a, Katna1, Arrb1, Eftud2, Chid1, Mgmt, Zfand3, Ap1g1, Phlpp1,
Tubgcp3, Scamp5, Lasp1, Sacm1l, Poli, Fryl, Pnkd, Sfr1, Sike1, Alkbh7, Gm10720, Dnase1l3, Dcaf4, Mettl8, Znhit6, Nfix, Tmem68, Sptb, Gtf2f1, Zdhhc13, Tigar, Creb3, Usp3, Foxp1, Maco1,
Tex22, Acap2, Anp32b, Dusp22, Gm10722, Lrp11, Cactin, Cfap251, Misp3, Epb41l2, Puf60, Gcat, Fut8, Bod1l, Gm21974, Spsb1, Ptch1, Prkd2, Sumf1, Zfp36, Thra, Dynlt2b, Gpn3, Atp5mf, Galnt2,
Fam90a1b, Ddx3x, Uggt2, Cep162, Sptan1, Xk, 2810408A11Rik, Rfng, Gm9776, Xtbd1, Crlf1, Ppp6r1, Prrg4, Tnfrsf11a, Nek4, Ctnna3, Smg9, Cdk12, Serp1, Sephs1, Smpd2, Hspa9, Cdt1, Utp18, Susd1,
Pex11b, Hspa14, Rassf2, Derpc, Hgsnat, Sap30, Uba1, Phf19, Frmd5, Kin, Lrrc1, Ttc13, Bcl7b, Dusp7, Tmed5, Birc5, Ptgr2, Ilf3, Mien1, Zdhhc6, Pdhb, Napa, Trim68, Idua, Fancb,
Atad1, Lrrc14, Surf6, Ddt, Zfp715, Peli1, Pdp1, Ube2k, Sh3tc1, Atp10d, Pdcd6ip, Eif6, Trmt10a, Chmp2b, Ankrd12, Serpinb1a, Polr3b, Eml4, Net1, Arhgap12, Tmem65, Prdx5, Ddx41, Zfp871, Gxylt1,
Mgrn1, Extl2, Sowahc, Tmub1, Atp5f1a, Nol8, Gabbr1, Zdhhc17, Myzap, Pax5, Pdxdc1, Ralb, Rad51ap1, Fam50a, Srebf2, Grpel2, Rer1, Gm11175, Pkig, Rragc, Mycl, Pou6f1, Pla2g6, Enc1, Cnpy3,
Dixdc1, Kmt2b, Ergic3, Zfp687, Ptprs, Atp7a, Yipf2, Klc3, Rrp15, Mapre2, Ykt6, Crtc1, Yaf2, Atxn2l, Gar1, Nyap1, Bcl7c, Rps6ka4, Arpc3, Stat5b, 6430548M08Rik, 4930404H24Rik, Ercc6l, Prkcg, D3Ertd751e,
Kxd1, Syncrip, Trnp1, Vmn1r4, Nudt19, Dnajc1, Nde1, Prss36, Mtfr1, Otud5, Hnrnpr, Ssb, Asns, Aurka, Suz12, Mphosph8, Tpk1, Sox12, Adrm1, Npm1, Zdhhc3, Slc16a6, Eef1a1, Smc1a, Vps35,
Zfp553, Vars1, Tax1bp3, Otud7b, Ascl4, Cnot7, Galnt4, Ppp3cc, Fbxo7, Nmd3, Focad, Tma7, Cnppd1, Gaa, Yrdc, Tpp2, Neurl4, Slc41a2, 2210016L21Rik, Rheb, Arhgef2, Fam117b, Mmp11, Kat2b, Tmtc4,
Myo1b, Mims1, Samd15, Srp9, Sra1, G2e3, Diras2, Ing3, Ubr4, Med13l, Pdgfc, Ppm1a, Hilpda, Eif4a1, Slco5a1, Pdp2, Tsnax, Xpnpep3, Brf1, Abcd1, Lbr, Slc25a4, Marchf7, Mtnd4l, Ctsb,
Trim45, Nxpe3, Alg8, Adss1, Pola2, Lrpprc, Cmtm7, Ubl7, Ltb, Mettl27, Tubb5, Uso1, Phtf2, Slc37a1, Cks2, Eno1, Tceal1, Brd4, Zc3h12d, Hip1r, Rai1, Wdr19, Coq8a, Znrf1, Hnrnpa3,
Snx32, Ube2q1, Zbtb43, Rad23b, Eef2, Pradc1, Ralbp1, Ece1, Psmc3, Dyrk1b, Ebag9, Otub1, Keap1, Tmf1, Hdac5, Btf3l4, Hdac7, Higd2a, Bcar3, Polr3k, Zmiz1, Asl, Plcb2, Rp9, Tpmt,
Vdac3, Mapk3, Zfp696, Bcl3, Aldh9a1, Cdk11b, Mdh2, Chmp3, Dcaf7, Hnrnpk, Tsacc, Ddit4, Klf2, Kdm4b, Casp3, Igf1r, Fam78b, Brpf3, Cops6, Pmm1, Rbmxl1, Acd, Tex2, Tcf19, Pwwp2a
